HMG20A (high mobility group 20A)
Homo sapiens, TransmiR v3, ChIP-seq

Level 1: binding at a predicted promoter (64):
- hsa-mir-6513
- hsa-mir-539
- hsa-mir-487b
- hsa-mir-3664
- hsa-mir-580
- hsa-mir-12128
- hsa-mir-12136
- hsa-mir-3148
- hsa-mir-6775
- hsa-mir-3921
- hsa-mir-6753
- hsa-mir-7-3
- hsa-mir-4734
- hsa-mir-6814
- hsa-mir-6772
- hsa-mir-4793
- hsa-mir-107
- hsa-mir-4672
- hsa-mir-6744
- hsa-mir-8082
- hsa-mir-3680-2
- hsa-mir-4678
- hsa-mir-4317
- hsa-mir-1243
- hsa-mir-6867
- hsa-mir-4437
- hsa-mir-4785
- hsa-mir-889
- hsa-mir-595
- hsa-mir-1185-2
- hsa-mir-6745
- hsa-mir-7161
- hsa-mir-5197
- hsa-mir-885
- hsa-mir-3675
- hsa-mir-7704
- hsa-mir-5707
- hsa-mir-1185-1
- hsa-mir-621
- hsa-mir-1301
- hsa-mir-1256
- hsa-mir-146a
- hsa-mir-3145
- hsa-mir-6730
- hsa-mir-5187
- hsa-mir-3122
- hsa-mir-381
- hsa-mir-548h-2
- hsa-mir-3142
- hsa-mir-606
- hsa-mir-4696
- hsa-mir-544a
- hsa-mir-153-2
- hsa-mir-5093
- hsa-mir-4726
- hsa-mir-3150b
- hsa-mir-612
- hsa-mir-101-2
- hsa-mir-655
- hsa-mir-548v
- hsa-mir-9986
- hsa-mir-5688
- hsa-mir-608
- hsa-mir-5192

Level 2: binding at a promoter supported by high-throughput data (9):
- hsa-mir-1303
- hsa-mir-21
- hsa-mir-375
- hsa-mir-4435-2
- hsa-mir-4451
- hsa-mir-4485
- hsa-mir-4506
- hsa-mir-5692b
- hsa-mir-6827
